Organism: Homo sapiens
Source: Gene Ontology annotations
Aspect: biological process
Evidence codes: IEA electronic annotation

Genes annotated directly (1):
- URAD (ureidoimidazoline (2-oxo-4-hydroxy-4-carboxy-5-) decarboxylase): involved in, IEA

GO term: urate catabolic process
The chemical reactions and pathways resulting in the breakdown of urate, the anion of uric acid, 2,6,8-trioxypurine.
Identifier: GO:0019628
Synonyms: urate breakdown; urate catabolism; urate degradation; uric acid catabolic process
Parent terms: is a small molecule catabolic process; is a urate metabolic process; is a purine-containing compound catabolic process
